Organism: Mus musculus
Source: Enrichr library MGI Mammalian Phenotype Level 4 2024
Set type: genes associated with a phenotype
Resource: http://www.informatics.jax.org/

Genes (37):
- Arx (aristaless related homeobox)
- Bdnf (brain derived neurotrophic factor)
- Cbarp (calcium channel, voltage-dependent, beta subunit associated regulatory protein)
- Cdk5r1 (cyclin dependent kinase 5, regulatory subunit 1)
- Dlg4 (discs large MAGUK scaffold protein 4)
- Dlgap3 (DLG associated protein 3)
- Ebf1 (early B cell factor 1)
- Foxc1 (forkhead box C1)
- Fuz (fuzzy planar cell polarity protein)
- Fzd3 (frizzled class receptor 3)
- Gba1 (glucosylceramidase beta 1)
- Gpr6 (G protein-coupled receptor 6)
- Hdc (histidine decarboxylase)
- Hsf1 (heat shock factor 1)
- Htt (huntingtin)
- Lig4 (ligase IV, DNA, ATP-dependent)
- Llgl1 (LLGL1 scribble cell polarity complex component)
- Lynx1 (Ly6/neurotoxin 1)
- Manba (mannosidase, beta A, lysosomal)
- Pfn2 (profilin 2)
- Ngf (nerve growth factor)
- Nsmf (NMDA receptor synaptonuclear signaling and neuronal migration factor)
- Park7 (Parkinson disease (autosomal recessive, early onset) 7)
- Phf8 (PHD finger protein 8)
- Plxnb2 (plexin B2)
- Prickle1 (prickle planar cell polarity protein 1)
- Qki (quaking, KH domain containing RNA binding)
- Rxrg (retinoid X receptor gamma)
- Spp1 (secreted phosphoprotein 1)
- Shank3 (SH3 and multiple ankyrin repeat domains 3)
- Slitrk5 (SLIT and NTRK-like family, member 5)
- Sox1 (SRY (sex determining region Y)-box 1)
- Sp9 (trans-acting transcription factor 9)
- Xrcc6 (X-ray repair cross complementing 6)
- Zdhhc17 (zinc finger, DHHC domain containing 17)
- Zfp503 (zinc finger protein 503)
- Zic5 (zinc finger protein of the cerebellum 5)

Gene list: Abnormal Striatum Morphology MP:0004077
